CTCF_heart_mm9_1 (part 2 of 2)
Mus musculus (genes given as human orthologs), Harmonizome dataset ENCODE Transcription Factor Binding Site Profiles

Set type: transcription factor binding site profile
Association: gene-transcription factor binding site profile associations by binding of transcription factor near transcription start site of gene in cell line
Measurement: transcription factor DNA-binding by ChIP-seq

Genes, continued:
MIR449A, MIR449B, MIR449C, MIR484, MIR499A, MIR5100, MIR615, MIR718, MIR759, MIR760, MIR762, MIR92B, MIS18BP1, MISO1, MITD1, MLF2, MLH3, MLLT1, MLST8, MLXIPL, MMAA, MME, MMGT1, MMP14, MMP15,
MMP17, MN1, MND1, MNT, MNX1, MOB3B, MOGS, MORC4, MORF4L1, MORF4L2, MORN2, MORN3, MPND, MPP2, MPP3, MRAP, MRAP2, MREG, MRGBP, MRGPRE, MRGPRF, MRM2, MROH1, MROH5, MRPL11,
MRPL17, MRPL23, MRPL30, MRPL33, MRPL34, MRPL38, MRPL39, MRPL4, MRPL53, MRPL9, MRPS12, MRPS14, MRPS16, MRPS18B, MRPS2, MRPS23, MRPS25, MRPS26, MRPS28, MRPS33, MS4A10, MSH3, MSH4, MSL1, MSL3,
MSL3B, MSRA, MSRB2, MTARC2, MTCL1, MTCL2, MTDH, MTERF1, MTF1, MTFMT, MTFP1, MTHFD1L, MTHFD2, MTHFD2L, MTHFS, MTMR1, MTMR6, MTNR1A, MTRES1, MTRF1L, MTTP, MTUS2, MTX1, MUC1, MUM1,
MUS81, MVD, MXD3, MYC, MYCL, MYCN, MYH11, MYH4, MYH6, MYH7, MYL12A, MYL12B, MYL2, MYL6, MYLIP, MYLK4, MYNN, MYO10, MYO19, MYO1B, MYO1C, MYO1D, MYO1H, MYO3B, MYO5B,
MYO7A, MYO9B, MYOCD, MYOF, MYOG, MYOM3, MYOZ1, MYRF, N4BP2, N4BP2L2, NAA16, NAA20, NAA35, NAA50, NAAA, NAE1, NAGPA, NAPA, NAPRT, NARF, NAT14, NAT8, NBEAL1, NBN, NCALD,
NCAM2, NCBP3, NCEH1, NCF1, NCK1, NCK2, NCKAP1, NCKIPSD, NCOA3, NCOR2, NDEL1, NDOR1, NDRG3, NDUFA13, NDUFA3, NDUFA6, NDUFAB1, NDUFAF3, NDUFAF4, NDUFAF6, NDUFB10, NDUFB7, NDUFC1, NDUFS2, NDUFS7,
NDUFV1, NDUFV2, NEAT1, NECAB2, NECAP1, NECAP2, NECTIN1, NEK3, NEK5, NEK7, NEK8, NEMF, NEMP2, NEO1, NES, NEU1, NEU3, NEURL1, NEURL1B, NEURL2, NEUROG2, NFKB2, NFKBIL1, NFS1, NFX1,
NGDN, NGFR, NHEJ1, NHERF4, NHLRC1, NHS, NIBAN3, NICN1, NIFK, NIPAL3, NIPBL, NIT2, NKAIN2, NKAIN3, NKD2, NKIRAS2, NKPD1, NLE1, NLRX1, NME1, NME6, NME8, NMNAT1, NMUR1, NOB1,
NOC3L, NOD1, NOL11, NOL7, NOL9, NOMO1, NONO, NOP10, NOP14, NOP56, NOPCHAP1, NOSIP, NOTUM, NPAS4, NPDC1, NPEPL1, NPFF, NPHP3, NPL, NPPC, NPR2, NPR3, NPTN, NPY1R, NQO2,
NR1H3, NR1I2, NR2C1, NR2F2, NR6A1, NRARP, NRAS, NRCAM, NRF1, NRG2, NRIP1, NRM, NRN1L, NRP1, NRTN, NRXN2, NSD1, NSFL1C, NSG2, NSMCE4A, NSUN4, NSUN5, NSUN6, NT5C, NT5C1A,
NT5M, NTF3, NTN5, NTNG1, NTRK1, NTRK2, NTS, NUB1, NUDT1, NUDT17, NUDT19, NUDT5, NUDT8, NUF2, NUP133, NUP160, NUP210, NUP62, NUP85, NUP88, NUS1, NUTF2, NVL, NXN, NXNL2,
NXPH1, NXPH3, NYAP1, OAT, OCEL1, OCM, OCRL, OCSTAMP, ODAD4, ODR4, OGFOD2, OGFR, OLFML2A, OMA1, OPN5, OPRD1, OR2C1, OR2H2, OR51M1, OR52N4, OR6S1, ORAI1, OSBP, OSBPL3, OSBPL7,
OSCAR, OSGEPL1, OTOS, OTUD3, OVCA2, OXCT1, OXLD1, OXNAD1, OXSR1, OXTR, P2RX5, P2RY13, P2RY6, P3H1, P3H2, P3H3, P3H4, P4HA1, PABPC4, PACRG, PAFAH1B1, PAFAH1B3, PAGR1, PAIP2, PAK1,
PAK1IP1, PALM, PALS2, PAPSS2, PAQR8, PAQR9, PARD3, PARD3B, PARK7, PARL, PARM1, PARP16, PARP3, PARP6, PARP9, PATZ1, PAWR, PAXBP1, PCBD2, PCBP2, PCDH18, PCDH7, PCDH8, PCDHA9, PCDHB11,
PCDHB12, PCDHB13, PCDHB14, PCDHB15, PCDHB16, PCDHB17P, PCDHB19P, PCDHB2, PCDHB3, PCDHB4, PCDHB5, PCDHGA1, PCDHGA10, PCDHGA11, PCDHGA12, PCDHGA2, PCDHGA3, PCDHGA5, PCDHGA7, PCDHGA9, PCDHGB1, PCDHGB2, PCDHGB3, PCDHGB4, PCDHGB5,
PCDHGB6, PCDHGB7, PCDHGC3, PCED1A, PCGF1, PCGF2, PCID2, PCIF1, PCNT, PCNX1, PCNX2, PCP4, PCSK5, PCSK7, PDCD2L, PDE4A, PDE5A, PDE8B, PDGFA, PDGFD, PDGFRA, PDGFRL, PDHB, PDK2, PDLIM3,
PDLIM5, PDLIM7, PDRG1, PDS5A, PDS5B, PDXDC1, PDXP, PDZD7, PDZD9, PDZRN3, PEAK1, PEAR1, PEG10, PENK, PER2, PEX1, PEX10, PEX11B, PEX26, PEX5, PEX7, PFDN5, PFKFB1, PFKL, PFN2,
PFN4, PGAM5, PGAP2, PGBD1, PGCKA1, PGGHG, PGM3, PHACTR3, PHETA1, PHF1, PHF11, PHKG1, PHLDA1, PHLDB1, PHLDB2, PHLPP1, PHLPP2, PHOSPHO2, PHRF1, PHYH, PHYKPL, PI4K2B, PID1, PIERCE1, PIGC,
PIGL, PIGP, PIGQ, PIGV, PIGW, PIGY, PIGZ, PIH1D1, PIK3AP1, PIK3C2B, PIK3IP1, PIK3R1, PIK3R5, PIKFYVE, PIM1, PIM2, PINK1, PINX1, PIP5K1B, PIP5KL1, PIPOX, PIR, PITPNC1, PITPNM1, PKDREJ,
PKIG, PKM, PKN3, PKNOX2, PKP4, PLA2G4E, PLAGL2, PLBD2, PLCB1, PLCB3, PLCD3, PLCG1, PLCL1, PLCL2, PLD2, PLEC, PLEKHA3, PLEKHA4, PLEKHG1, PLEKHG2, PLEKHG4, PLEKHG5, PLEKHO1, PLIN3, PLK2,
PLK4, PLPP2, PLPP3, PLPP5, PLPP6, PLRG1, PLS3, PLTP, PLXDC1, PLXDC2, PLXNA1, PLXNA2, PLXNB2, PLXNC1, PLXND1, PM20D2, PMM1, PMPCB, PNISR, PNMA1, PNN, PNP, PNPLA5, POC1A, POC1B,
POFUT1, POGLUT2, POGLUT3, POLD1, POLD2, POLE, POLM, POLQ, POLR1F, POLR2C, POLR2F, POLR2H, POLR2J, POLR3A, POLR3C, POLR3E, POM121, POMC, POMK, POMT1, POP5, POU2AF3, POU2F1, POU2F2, PPA2,
PPDPF, PPFIA3, PPFIA4, PPFIBP2, PPIF, PPIP5K2, PPL, PPM1D, PPM1F, PPM1G, PPM1H, PPM1J, PPM1N, PPME1, PPOX, PPP1CA, PPP1CB, PPP1R10, PPP1R13L, PPP1R14A, PPP1R15A, PPP1R3B, PPP1R3C, PPP1R42, PPP1R8,
PPP1R9A, PPP1R9B, PPP2CB, PPP2R2A, PPP2R2D, PPP3R1, PPP4R2, PPP5C, PPP6R2, PPRC1, PPT2, PPY, PRADC1, PRAG1, PRCP, PRDM1, PRDM16, PRDX1, PRELID1, PREP, PRIMA1, PRKAB1, PRKAG1, PRKAG3, PRKCG,
PRKCH, PRKN, PRKRIP1, PRLHR, PRMT3, PRMT9, PRND, PRNP, PRODH2, PRP4K, PRPF18, PRPF38B, PRPF4, PRPH, PRPSAP1, PRR13, PRR23A, PRR5, PRRC2A, PRRC2C, PRRG2, PRRX1, PRSS23, PRSS41, PRSS48,
PRSS56, PRSS57, PSIP1, PSMA1, PSMB4, PSMC3IP, PSMC4, PSMC6, PSMD1, PSMD11, PSMD3, PSMD6, PSMD8, PSMG2, PSMG3, PSORS1C2, PSTK, PTEN, PTGER4, PTGES2, PTGFR, PTGR1, PTK2B, PTMA, PTMS,
PTP4A1, PTPN12, PTPN2, PTPN3, PTPN6, PTPN7, PTPN9, PTPRE, PTPRM, PTPRR, PTPRT, PTPRU, PTPRVP, PTTG1, PUF60, PVALB, PXDC1, PXMP2, PXN, PXYLP1, PYCARD, PYCR3, PYROXD1, QSER1, QTRT1,
QTRT2, R3HCC1, RAB11A, RAB11B, RAB12, RAB13, RAB1A, RAB1B, RAB24, RAB29, RAB31, RAB32, RAB37, RAB3IP, RAB4B, RAB5IF, RABAC1, RABGGTA, RABIF, RAD51AP1, RAD51D, RAD54L, RADIL, RAE1, RAI1,
RAI14, RALGAPB, RALGDS, RAMP1, RANBP17, RAPGEF3, RAPH1, RARS1, RASA3, RASA4, RASAL1, RASD1, RASGEF1A, RASGEF1C, RASGRP1, RASGRP2, RASGRP3, RASIP1, RASL10A, RASL11A, RASL11B, RASSF10, RASSF3, RASSF5, RAVER2,
RBAK, RBBP5, RBIS, RBL1, RBM12B, RBM14, RBM15B, RBM28, RBM45, RBM46, RBM48, RBM4B, RBMS2, RBP7, RBPJL, RBPMS, RCAN2, RCC1, RCHY1, RCOR1, RCOR2, RDH10, RDH11, RDH13, RDH14,
RELL2, RELT, RENBP, REPIN1, REPS1, RERE, RERG, RETREG2, RETSAT, REV1, REV3L, REX1BD, REXO1, RFC2, RFC3, RFC4, RFFL, RFLNB, RFTN1, RFWD3, RFX2, RGCC, RGMA, RGS20, RGS3,
RGS6, RGS9, RHBDD2, RHBDF2, RHBDL3, RHOC, RHOG, RHOQ, RHOT1, RHOU, RHPN2, RILP, RIN1, RIN2, RINL, RINT1, RIPK1, RIPOR1, RIPOR3, RMC1, RMND5A, RMND5B, RMRP, RNASE10, RNASEH2B,
RNASEL, RND2, RND3, RNF115, RNF122, RNF126, RNF135, RNF139, RNF14, RNF141, RNF144A, RNF150, RNF169, RNF181, RNF185, RNF207, RNF214, RNF215, RNF216, RNF43, RNF8, RNPEPL1, RNU11, RO60, ROBO3,
ROMO1, ROR1, ROR2, RORA, RP2, RPAIN, RPAP1, RPGR, RPH3AL, RPL10A, RPL11, RPL13A, RPL14, RPL18A, RPL23A, RPL24, RPL26, RPL27, RPL29, RPL3, RPL32, RPL36, RPL36A, RPL37, RPL5,
RPL7, RPL7L1, RPP14, RPP21, RPP25L, RPP30, RPRM, RPS14, RPS15, RPS16, RPS17, RPS19, RPS20, RPS26, RPS29, RPS3A, RPS4X, RPS4Y2, RPS5, RPS6KA1, RPS6KA3, RPS6KA5, RPS9, RRAGA, RRAGB,
RRBP1, RRH, RRM2, RRP1, RRP8, RRP9, RRS1, RSF1, RSPH6A, RTBDN, RTCA, RTL9, RTN2, RTN4, RTN4R, RTN4RL1, RTN4RL2, RUBCNL, RUFY2, RUFY4, RUNX2, RUSC2, RUVBL2, RWDD2A, RWDD3,
RXFP2, RXFP3, RYR1, RYR2, S100A1, S100A13, S100A16, S100A6, S100A7A, S1PR1, SAA3P, SAAL1, SACK1D, SACK1H, SACS, SAMD1, SAMD4A, SAMD4B, SAP25, SARS2, SAT1, SATB1, SBDS, SBF1, SBK2,
SCAF11, SCAF8, SCAI, SCAP, SCARA5, SCARB2, SCARNA17, SCARNA8, SCLT1, SCN2A, SCN3A, SCN5A, SCNM1, SCNN1G, SCO2, SCPEP1, SCRN2, SCT, SDAD1, SDC1, SDC2, SDF4, SDHAF2, SDK1, SEC14L1,
SEC22B, SEC24B, SEC24C, SEC31B, SECISBP2, SELENOI, SELENON, SELL, SEMA3C, SEMA3D, SEMA3F, SEMA3G, SEMA4C, SEMA5A, SEMA5B, SEMA6A, SEPTIN2, SEPTIN7, SERF2, SERINC3, SERPINB1, SERPINB6, SERPINB9, SERTAD1, SERTAD3,
SESN3, SETBP1, SETD2, SETD5, SETD7, SETMAR, SF3A3, SF3B2, SF3B3, SFN, SFPQ, SFR1, SFRP2, SFRP4, SFXN3, SGCE, SGCZ, SGF29, SGMS1, SGPL1, SGSM1, SH2B1, SH2D4A, SH2D4B, SH3BP5,
SH3GLB1, SH3GLB2, SH3KBP1, SH3PXD2A, SH3RF1, SH3RF3, SH3TC1, SHC4, SHCBP1, SHISA2, SHQ1, SHROOM1, SIAH3, SIGLEC5, SIK1, SIK2, SIK3, SIPA1L1, SIRT7, SIX5, SKIC8, SLAIN2, SLC10A2, SLC10A4, SLC12A9,
SLC13A5, SLC16A11, SLC16A14, SLC17A7, SLC1A4, SLC22A23, SLC22A7, SLC25A1, SLC25A10, SLC25A22, SLC25A23, SLC25A28, SLC25A33, SLC25A34, SLC25A37, SLC25A38, SLC25A45, SLC25A5, SLC26A2, SLC26A6, SLC27A4, SLC29A3, SLC2A13, SLC2A4, SLC2A5,
SLC30A1, SLC30A5, SLC33A2, SLC35B1, SLC35B2, SLC35D2, SLC35E4, SLC35F1, SLC35F3, SLC35G2, SLC35G3, SLC36A1, SLC37A1, SLC37A2, SLC38A2, SLC38A7, SLC39A13, SLC39A8, SLC39A9, SLC43A2, SLC44A3, SLC44A4, SLC46A3, SLC47A2, SLC48A1,
SLC4A8, SLC4A9, SLC50A1, SLC52A2, SLC52A3, SLC5A1, SLC5A5, SLC5A6, SLC61A1, SLC6A4, SLC6A6, SLC6A8, SLC75A1, SLC7A10, SLC7A7, SLC9A1, SLC9A4, SLC9A9, SLCO2B1, SLCO3A1, SLFN12, SLIT3, SLITRK5, SLITRK6, SLX1B,
SLX9, SMAGP, SMAP1, SMAP2, SMARCD1, SMC3, SMC4, SMCO1, SMDT1, SMG6, SMIM1, SMIM12, SMIM13, SMIM15, SMIM20, SMIM5, SMIM8, SMPD4, SMPDL3A, SMPDL3B, SMTNL2, SMYD3, SNAI1, SNAI2, SNAPC2,
SNAPC5, SNAPIN, SNCAIP, SNCG, SNHG11, SNHG12, SNHG3, SNHG4, SNHG7, SNHG8, SNORA16A, SNORA17A, SNORA17B, SNORA23, SNORA24, SNORA44, SNORA61, SNORA7A, SNORC, SNORD110, SNORD123, SNORD32A, SNORD42A, SNORD42B, SNORD43,
SNORD4A, SNORD52, SNORD72, SNORD83B, SNORD93, SNORD99, SNRPE, SNTB1, SNX11, SNX15, SNX16, SNX17, SNX18, SNX19, SNX21, SNX22, SNX33, SNX7, SOCS1, SOCS2, SOCS3, SOD3, SORCS2, SORCS3, SORL1,
SORT1, SOX11, SOX6, SP1, SP3, SP5, SPAG1, SPAG7, SPAG9, SPART, SPATA20, SPATA33, SPATS2L, SPC24, SPEF2, SPG11, SPG7, SPICE1, SPMAP1, SPMIP4, SPNS2, SPOCK1, SPP1, SPR, SPRED1,
SPRTN, SPRY1, SPRYD4, SPSB2, SPSB4, SPTY2D1, SRCIN1, SRD5A3, SRGAP1, SRP19, SRP9, SRPK2, SRR, SRRM4, SRSF5, SSBP1, SSC5D, SSH2, SSR4, SSTR4, ST6GAL1, ST6GALNAC4, ST7L, ST8SIA1, STAG2,
STARD5, STAT1, STAT2, STEAP1, STIM1, STIM2, STK11, STK25, STK32B, STK4, STK40, STOML1, STOML2, STPG1, STRA13, STRA8, STUM, STX16, STX3, STXBP3, STXBP4, SUCLG1, SUDS3, SUFU, SULF2,
SUMO3, SUOX, SUPT16H, SUPT5H, SUSD6, SWAP70, SWI5, SYBU, SYCE2, SYMPK, SYN3, SYNGR1, SYNGR2, SYNGR4, SYNJ2, SYNM, SYNPO2, SYPL1, SYS1, SYT12, SYT7, TAAR9, TAB1, TACC1, TACO1,
TAF11, TAF15, TAF1C, TAFA2, TAFA3, TAGLN, TAGLN2, TAL2, TAMM41, TANGO2, TANGO6, TANK, TAP2, TAPBP, TAS1R1, TAS2R41, TATDN2, TBC1D10B, TBC1D10C, TBC1D14, TBC1D2, TBC1D21, TBC1D25, TBC1D4, TBC1D7,
TBCC, TBL3, TBX2, TBX3, TBX6, TCAF2, TCAM1P, TCAP, TCERG1, TCERG1L, TCF7L1, TCHP, TCIM, TCP11, TCTN1, TCTN3, TECR, TEDC1, TEKT4, TEKT5, TELO2, TENT5A, TENT5B, TEP1, TERT,
TESMIN, TET1, TEX2, TEX22, TEX264, TFAP2C, TFAP4, TFCP2, TFCP2L1, TFDP2, TFEB, TGFA, TGFB1, TGFB1I1, TGFB3, TGFBR1, TGFBR3, TGM2, THAP11, THAP2, THAP6, THAP7, THBD, THBS1, THBS3,
THCYTX, THEM6, THNSL2, THRA, THRAP3, THRB, THUMPD1, THUMPD2, TICAM1, TIGD2, TIMELESS, TIMM21, TIMP2, TINF2, TIPARP, TIRAP, TJP2, TJP3, TK1, TKFC, TLCD1, TLCD2, TLE1, TLE3, TLK1,
TLL1, TLR1, TLR2, TLR3, TLR6, TM2D2, TM7SF2, TM9SF2, TMBIM1, TMC5, TMCC2, TMCC3, TMCO1, TMCO4, TMED10, TMED2, TMED3, TMED4, TMEM101, TMEM102, TMEM106C, TMEM109, TMEM11, TMEM121, TMEM126A,
TMEM127, TMEM134, TMEM138, TMEM141, TMEM143, TMEM147, TMEM14A, TMEM150A, TMEM158, TMEM163, TMEM167B, TMEM170A, TMEM176A, TMEM176B, TMEM191C, TMEM198, TMEM200A, TMEM201, TMEM203, TMEM204, TMEM208, TMEM220, TMEM232, TMEM247, TMEM250,
TMEM258, TMEM260, TMEM278, TMEM38B, TMEM41B, TMEM44, TMEM45B, TMEM50A, TMEM51, TMEM65, TMEM67, TMEM71, TMEM82, TMEM87B, TMEM92, TMEM95, TMOD1, TMOD4, TMPO, TMPRSS9, TMTC2, TMX2, TNFAIP1, TNFAIP3, TNFRSF11A,
TNFRSF11B, TNFRSF21, TNK2, TNNI2, TNNI3, TNNT1, TNNT2, TNNT3, TNR, TNRC6B, TNS1, TNS3, TOGARAM1, TOGARAM2, TOM1L2, TOMM20L, TOMM22, TOMM40L, TOMM5, TONSL, TOP3B, TOR1AIP1, TOR1AIP2, TOX, TP53I11,
TP53INP1, TP53INP2, TP53RK, TPBGL, TPCN2, TPD52L1, TPD52L2, TPGS1, TPH2, TPM1, TPMT, TPPP3, TPR, TPRG1L, TPRKB, TPT1, TRABD2B, TRAF3, TRAF6, TRAF7, TRAM1, TRAPPC3, TRAPPC3L, TRAPPC5, TRAPPC6B,
TREX1, TRIB1, TRIB2, TRIB3, TRIM14, TRIM2, TRIM21, TRIM26, TRIM31, TRIM35, TRIM41, TRIM46, TRIM47, TRIM6-TRIM34, TRIM65, TRIM69, TRIM8, TRIO, TRIP10, TRIP4, TRIP6, TRMO, TRMT10A, TRMU, TRPC3,
TRPC4, TRPC4AP, TRPM5, TRPV2, TRRAP, TSC1, TSC22D2, TSEN2, TSEN54, TSFM, TSHR, TSLIG3A, TSLIG3B, TSLIG3C, TSPAN1, TSPAN12, TSPAN13, TSPAN18, TSPAN6, TSPAN7, TSPYL1, TSSK6, TSTD3P, TTC12, TTC19,
TTC21B, TTC3, TTC33, TTC34, TTC39B, TTC5, TTC7B, TTC9B, TTI2, TTLL13, TTLL4, TTLL6, TTLL8, TTPAL, TTYH1, TUBA1A, TUBA3E, TUBA4A, TUBB, TUBB2A, TUFM, TWSG1, TXLNB, TXNDC9, TXNIP,
TXNRD3, TYK2, TYMS, TYRO3, TYSND1, TYW3, U2AF2, UACA, UAP1, UBA2, UBE2E3, UBE2F, UBE2I, UBE2K, UBE2L3, UBE2Q1, UBE2QL1, UBE2S, UBE2T, UBE3D, UBE4A, UBFD1, UBL4A, UBQLN4, UBR2,
UBR3, UBR7, UBXN6, UCHL3, UCHL5, UCK1, UCKL1, UFC1, UGGT2, UIMC1, ULK2, ULK3, UNC13B, UNC5B, UNC5CL, UPF3A, UPK1A, UPK2, UQCC2, UQCC5, UQCRB, UQCRC1, UQCRC2, UQCRH, URAD,
UROD, UROS, USB1, USF1, USF2, USF3, USH1G, USP18, USP2, USP27X, USP39, USP43, USP47, USP50, USP51, USP9X, UST, UTP18, UTP25, UTP3, UTP6, UTY, UVRAG, UVSSA, VAMP4,
VAMP5, VAMP8, VARS2, VAT1, VAV2, VEGFA, VEGFC, VEPH1, VEZT, VGLL4, VILL, VIM, VIPAS39, VIPR1, VKORC1, VLDLR, VMO1, VPREB1, VPS11, VPS16, VPS26A, VPS35L, VPS36, VPS37D, VPS4A,
VPS50, VSIR, VSNL1, VTA1, VTI1A, VTI1B, VWA3A, VWA8, WASF1, WASF2, WBP11, WBP2, WDFY2, WDR18, WDR25, WDR37, WDR38, WDR41, WDR5, WDR70, WDR77, WDR81, WFDC12, WFDC2, WFDC9,
WFIKKN1, WHAMM, WIF1, WIPF2, WNK1, WNT1, WNT11, WNT5B, WNT7A, WNT9A, WSB2, WSCD1, WTAP, WWOX, WWTR1, XBP1, XDH, XIST, XPO1, XRCC5, XTBD1, XYLB, YAE1, YARS2, YBEY,
YBX2, YDJC, YEATS4, YIPF6, YJU2, YKT6, YLPM1, YPEL1, YPEL3, YPEL5, YTHDC2, YTHDF2, YWHAG, ZAR1L, ZBED3, ZBP1, ZBTB10, ZBTB16, ZBTB33, ZBTB34, ZBTB39, ZBTB41, ZBTB7C, ZC2HC1A, ZC2HC1C,
ZC3H10, ZC3H12B, ZC3H12C, ZC3H14, ZC3H15, ZC3H3, ZC3H7A, ZCCHC13, ZCCHC4, ZCWPW1, ZDHHC1, ZDHHC18, ZDHHC6, ZEB2, ZFC3H1, ZFP2, ZFP41, ZFP64, ZFP90, ZFP91, ZFR2, ZFTA, ZFTRAF1, ZHX2, ZMIZ1,
ZMYM2, ZMYM5, ZMYND10, ZMYND8, ZNF208, ZNF212, ZNF219, ZNF250, ZNF251, ZNF253, ZNF280B, ZNF282, ZNF3, ZNF319, ZNF32, ZNF335, ZNF341, ZNF346, ZNF366, ZNF385A, ZNF398, ZNF423, ZNF426, ZNF444, ZNF503,
ZNF521, ZNF536, ZNF560, ZNF593, ZNF595, ZNF608, ZNF638, ZNF639, ZNF697, ZNF703, ZNF704, ZNF710, ZNF729, ZNF746, ZNF761, ZNF764, ZNF777, ZNF786, ZNF821, ZNF830, ZNG1A, ZNHIT3, ZNRF1, ZNRF2, ZPBP,
ZPBP2, ZPR1, ZSCAN18, ZSWIM1, ZSWIM5, ZSWIM7, ZYX, ZZZ3
